Organism: Homo sapiens
Source: Enrichr library SubCell BarCode
Set type: proteins located in a subcellular compartment
Resource: http://www.subcellbarcode.org/

Genes (54):
GRTP1 ITGA6 ADCY9 ADGRA3 ADAM22 SLC39A14 IGF1R SLC12A2 CNNM2 ZDHHC18 SLC39A10 RHBDF1 CLDND1 PLXNB2 SLC6A8 FMNL2 ATP8B1 FAS CAV1 CD46 F11R PIEZO1 GNB2 SLC1A5 ARHGAP11A
EPHA2 ADGRL2 INSR BLTP1 NECTIN2 TMEM160 ZDHHC5 SLC44A2 VANGL1 PVR INPP5A CD274 ORAI1 PTGFRN RSPRY1 CXADR NEU3 ITGB1 ADCY3 GOLGA7 ITGA5 TRPV4 EPHB2 LHFPL2 MARVELD3
LRRC8B GOLGA7B SDK1 IGSF3

Gene list: A431 Secretory S4 30609389
